# Bent Bone Dysplasia Syndrome

Organism: Homo sapiens
Source: Rat Genome Database disease ontology annotations
Evidence codes: IAGP association of genotype and phenotype

Genes annotated directly (1):
- SOX9 (SRY-box transcription factor 9): IAGP from ClinVar PMID:25741868

Further genes annotated to more specific terms (2):
- LAMA5 (laminin subunit alpha 5)
- FGFR2 (fibroblast growth factor receptor 2)

Identifier: DOID:9006314
Synonyms: BBDS; Bent Bone Dysplasia
Parent terms: is a bone remodeling disease; is a bone development disease; is a syndrome
Child terms with annotated genes: bent bone dysplasia syndrome 1 (2); bent bone dysplasia syndrome 2 (1)
